microRNA set: MIR143
Species: Homo sapiens
Database: miEAA, miRTarBase mature

microRNAs (1):
hsa-miR-335-5p
